# SCX (scleraxis bHLH transcription factor)

Organism: Homo sapiens
Source: ChEA3 tissue library, pancreas
Content: genes co-expressed with the factor in samples of this tissue

Co-expressed genes (300):
CHTF18, FTLP14, RP11-175B9.2, RTEL1, RPS2P44, SLC17A9, RPL7P14, SULT1A3, TCF25, ZFPM1, RP11-231C14.4, CDCA4P4, SPDYE4, FO538757.1, RPSAP16, WASH7P, AC073052.1, PLEKHA5, ERP29P1, NPIPB11, USP36, DCST2, CCDC78, RP11-455J15.1, LRRFIP1P1,
ATP6V1G1P4, WASH3P, SPDYE10, AC090286.2, BICDL2, AC018442.1, ZNF692, GAK, RP11-34P13.15, CCDC146, OR7E128P, ADAP1, SPIRE2, ANKRD11, IGHMBP2, SIGIRR, RAD17P1, CDK11A, ZFC3H1, FOSL1P1, PCNT, CLASRP, CTD-2583A14.11, SPACA4, RNASET2,
MTCO2P22, PNKP, AC141586.5, SRPK3, AC254560.1, WFDC11, CHMP4BP1, KLK14, PDCL3P5, TMC4, CDK5RAP3, AC005077.8, GLI4, PRKRIP1, AC133965.1, RP11-635N19.2, CEP131, RP11-737O24.3, ZNF707, WASHC1, AC009977.1, ANKS3, NPIPB3, IRF3, RPS20P33,
ANKMY1, CDK18, EHMT1, NAPRT, RP11-391L3.5, PIGHP1, RP11-616K22.1, INSL3, PROSER3, SNRPCP19, RP13-33H18.1, NPIPA7, UBE2FP2, CRACR2B, AC017028.1, ANKRD13D, KLK4, AC093838.4, RP11-526A4.1, BMS1P22, DPRXP4, RBBP8NL, AC005086.2, CCHCR1, CDK11B,
RP5-1041C10.3, ARID4B, KMT2B, NKTR, DHX34, FAM193A, CFAP44, EMC3-AS1, SPDYE1, LRRC45, TMC5, PRKD2, PTMAP1, SFSWAP, FSCN2, ASS1P2, KIFC2, ADCK5, ABCA7, RABEP2, TBC1D17, PHB1P19, NOXA1, ACIN1, ARL14,
UBALD1, RABL6, TRPM5, ELMO3, AC007618.3, ARMH1, PAXX, VPS9D1, FBXL6, AL691477.1, NPIPB5, MTND4P24, RP11-496D1.2, KMT5C, ZMYND15, MSH5, RRN3P3, ERN2, CBLC, RP11-83A24.1, BICRA, PLA2G4B, DTX2P1, POLR3DP1, ATG12P2,
RP11-544M22.3, UPK3BL1, SPDYE3, AKR7L, GCC2, CEP290, PRRC2C, ANKRD36B, SAPCD1, PA2G4P4, AC093826.1, AC073657.1, PHKG2, RPS3AP26, CAPN15, RP11-759F5.1, CIAO3, ZGPAT, MLPH, GOLGA8A, IDUA, AC004953.1, SPDYE2B, LUC7L3, SLX1A,
BRD9, EIF4HP2, PIDD1, KRT8P39, CTB-159G17.3, WASH6P, HCG4P11, BAIAP2L2, RP11-263C16.2, RP11-809N8.5, SH3GL1P3, AC023283.1, INO80B, SPDYE9, C1orf35, SACK1E, FCSK, RP11-1109M24.13, TPR, CYP2D7, LIME1, TRIM11, PGM5P2, AC009120.3, RP11-66C24.1,
WDR90, NOS1AP, HAGHL, GET4, SPDYE5, TOP6BL, SLC12A9, FAM156B, SETDB1, LLGL2, ZNF205, RPSAP36, TCERG1, SPDYE11, PERM1, EPS8L3, ENTPD2, IGHEP2, PPFIA1, SPATA20, CCDC24, STAG3L2, RP11-139K1.2, CCDC57, RPS12P26,
CCDC191, UCKL1, USP42, AFG3L1P, DNASE1, CLDN15, C1QBPP2, MAB21L3, SEPTIN2P1, ZNF579, KLHDC4, DENND6B, TRMT1, STAG3L3, RP11-395L14.17, RING1, AJM1, HMGB1P21, RHPN1, CASZ1, CEP152, LLNLF-173C4.2, CWC25, EGFL8, NBPF14,
SELENOO, IRF7, KNOP1, SPINK9, ACHE, CDK10, NFATC2IP, KRI1, RP11-438E8.2, HSH2D, PNN, TCIRG1, LLNLF-173C4.1, ASPSCR1, MAMDC4, ADAMTSL3, AGAP5, ZNF316, XAF1, PMS2P3, TNNT2, ZNF276, YJU2B, MZF1, ARFGAP1,
RP11-253I19.4, ANAPC2, SP140L, ZNF785, GFUS, TCF3P1, RPL5P4, CCDC142, INTS11, GPT, DDX51, AC009237.8, NPIPB15, AL354828.2, MTCO1P45, LBHD1, CROCCP2, PMS2P9, FAM157A, RBM25, AGAP6, BOD1L1, SRSF11, OR7E126P, RP11-383F6.1
